sma-6
Caenorhabditis elegans, WormEnrichr library Gene Interaction Hubs BioGRID 2018

Set type: interaction partners of the named gene

Genes (81):
akap-17A, bar-1, bli-2, cav-1, cdc-25.1, cfim-1, chk-1, col-48, cye-1, daf-18, did-2, dpy-22, dsh-2, efn-4, egl-18, emb-5, epi-1, F54D5.5, fog-3, gap-2, gld-1, gldi-11, gsk-3, hda-1, hmg-1.2,
hmp-2, hsf-1, icd-1, itr-1, lag-1, lam-2, let-502, let-60, lin-3, lin-35, lin-7, lrp-1, max-1, mdf-1, mel-11, mex-5, mex-6, mog-5, mom-2, mom-5, mpk-1, mua-3, oma-2, osm-6, pal-1,
par-2, par-3, par-5, par-6, pat-3, pax-3, pdi-2, pha-4, plc-1, pos-1, prx-5, R08E3.3, rad-51, rme-2, sel-10, sel-8, sem-5, skn-1, sop-2, spd-2, sra-6, sur-6, tra-2, unc-52, unc-62,
vps-20, vps-24, vps-28, vps-32.1, vps-4, zyg-9
